ATP citrate synthase activity (GO:0003878)
Mus musculus, miEAA, GO Annotations indirect mature

microRNAs (2):
mmu-miR-297a-5p mmu-miR-9-5p
